Organism: Danio rerio
Source: FishEnrichr library Phenotype GeneRIF
Set type: genes linked to the term through PubMed papers that mention both

Genes (16):
mef2cb, smyhc1, mef2ca, hsp90aa1.1, mef2ab, naca, mef2d, unc45b, mef2aa, smyd1b, myo18aa, tnnt3a, tnnt2c, mef2b, tnnt3b, ttn.2

Gene list: skeletal muscle myosin thick filament assembly
